Gene set: TNFRSF10A
Species: Homo sapiens
Database: Harmonizome dataset Pathway Commons Protein-Protein Interactions
Description: tumor necrosis factor receptor superfamily, member 10a. The protein encoded by this gene is a member of the TNF-receptor superfamily. This receptor is activated by tumor necrosis factor-related apoptosis inducing ligand (TNFSF10/TRAIL), and thus transduces cell death signal and induces cell apoptosis. Studies with FADD-deficient mice suggested that FADD, a death domain containing adaptor protein, is required for the apoptosis mediated by this protein. [provided by RefSeq, Jul 2008] (NCBI Entrez Gene Database, 8797)
Link: http://www.ncbi.nlm.nih.gov/gene/8797
Set type: interacting protein
Association: protein-protein associations from low-throughput or high-throughput protein-protein interaction data
Measurement: association by data aggregation

Genes (31):
- ARAP1 (ArfGAP with RhoGAP domain, ankyrin repeat and PH domain 1)
- BCL10 (BCL10 immune signaling adaptor)
- BTK (Bruton tyrosine kinase)
- CASP10 (caspase 10)
- CASP8 (caspase 8)
- CBL (Cbl proto-oncogene)
- CD4 (CD4 molecule)
- CFLAR (CASP8 and FADD like apoptosis regulator)
- CHUK (component of inhibitor of nuclear factor kappa B kinase complex)
- COL2A1 (collagen type II alpha 1 chain)
- CUL3 (cullin 3)
- DAP3 (death associated protein 3)
- FADD (Fas associated via death domain)
- IKBKB (inhibitor of nuclear factor kappa B kinase subunit beta)
- IKBKG (inhibitor of nuclear factor kappa B kinase regulatory subunit gamma)
- MADD (MAP kinase activating death domain)
- MAP3K1 (mitogen-activated protein kinase kinase kinase 1)
- MARCHF1 (membrane associated ring-CH-type finger 1)
- MARCHF8 (membrane associated ring-CH-type finger 8)
- MOAP1 (modulator of apoptosis 1)
- OTUD7B (OTU deubiquitinase 7B)
- PARK7 (Parkinsonism associated deglycase)
- RASSF1 (Ras association domain family member 1)
- RIPK1 (receptor interacting serine/threonine kinase 1)
- SQSTM1 (sequestosome 1)
- TNFRSF10B (TNF receptor superfamily member 10b)
- TNFRSF10D (TNF receptor superfamily member 10d)
- TNFSF10 (TNF superfamily member 10)
- TRADD (TNFRSF1A associated via death domain)
- TRAF2 (TNF receptor associated factor 2)
- UBC (ubiquitin C)
